Organism: Homo sapiens
Source: Enrichr library lncHUB lncRNA Co-Expression
Set type: genes whose expression correlates most with the named gene across public RNA-seq samples
Resource: https://amp.pharm.mssm.edu/lnchub/

Genes (100):
POU6F1, PEX12, AMER2, PCDHGA10, PCDHGB1, POU3F3, IGIP, RIC3, PPP2R2B, PCDHGB2, APBB1, LSAMP, RND2, TSPYL4, RFTN2, DNAJC18, B3GAT1, RANBP3L, NCAM1, PNMA1, MORN4, PCDHGA8, ICA1L, PCDHGB6, PCDHGB3,
SNN, GRIK4, PCDHGA11, ADAM22, IQCK, HDHD2, RNF180, ZHX3, MAPK8IP1, PEA15, KCNJ10, TLCD5, PCDHGA2, APC2, ADCY2, CDH20, FRMPD3, PCDHGB4, GABARAPL2, PCDHGA6, THRA, PCDHGA1, SRGAP3, PCDHGC5, TSPAN7,
GPM6A, KLHL32, PCDHGB7, FAM168A, TCEAL2, CDKL3, PCDHGA5, GPRC5B, SPARCL1, BBS1, FMN2, SNRPN, RAB39B, CTNND2, ADD1, WASF3, CPE, PURG, SNURF, PCDHGA4, SCD5, RAB41, BBS2, PCDHGB5, LIFR,
NDFIP1, MAGI2, BEX4, PCDHGA7, LUZP2, SALL2, SYT11, ZFP2, ATP6V0E2, NIM1K, CASTOR3P, FAM13C, PCDHGA3, ZNF843, RUFY3, NAP1L3, BRD3OS, NDRG2, SMAD9, DCLK2, JAM2, PPP2CB, ZDHHC15, PHYHIPL, TSC22D4

Set: LIFR-AS1
